microRNA set: regulation of protein catabolic process at postsynapse modulating synaptic transmission
Species: Homo sapiens
Database: miEAA, miRPathDB GO Biological process mature

microRNAs (1):
- hsa-miR-203a-3p
